GZF1 (GDNF inducible zinc finger protein 1)
Homo sapiens, ChIP-Atlas target genes

Method: ChIP-seq peaks within 1 kb of the transcription start site, averaged over public experiments; at most 1,000 genes are listed

Genes ranked by mean peak score (1000):
NPAS4, RAB39B, ADRA1A, DAB1, XKR7, FDX2, FBXW10B, ISCU, LURAP1, SEZ6, TTC27, VAT1L, DNAJB12, GNAL, TBL1X, ARRDC3, PDZRN3, SLC35D1, SBDS, CCDC69, MAD1L1, GXYLT2, IQSEC3, CEP120, TAF11,
ANKS1A, FNDC3B, HNRNPU, CD320, WDFY1, KLF15, DOCK7, CNOT6L, METTL21A, GSAP, PIKFYVE, LRP10, GSPT1, SLC10A7, LURAP1L, PLEKHG5, AFG2A, NUDT6, TNK2, CALD1, CRYGC, FOXP1, NAV2, UROD, HECTD3,
APRT, FOXP4, SLC22A23, FOXP2, DOK4, IGSF1, SDK1, GAPDH, HTR5A, CCDC102A, POTEF, CCKBR, SF1, RCAN1, MAP3K8, SLFN12, ZNF425, ZNF398, RAB37, CLNS1A, MRPL44, PI4KB, LINGO2, DIS3L, SLC11A2,
CELSR3, L1CAM, CCDC15, PIK3C2B, NBDY, NR1I2, GLRA1, ZNF607, PDGFRA, MTRNR2L2, BAG6, ZNF609, NEMF, RANBP3, HABP4, CPLX2, ETS1, C2CD4C, FAM184A, CAND1, VPS4A, DGKG, ZNF385B, MRPS33, MRPL55,
BARHL1, EPHA10, DNAH6, MTRNR2L8, CHGB, MGMT, POTEE, ALG1, RPL30, PRKAR1A, MED24, RNF139, INSR, FBXO25, TPRG1L, ZGRF1, LARP7, TGDS, SNAP25, ABCC6, STMN3, HPCA, TTC21B, LHFPL5, HERC4,
LRRC8C, GCFC2, SPOCK2, ANKRD36, LBR, MTUS2, LIN28B, HMGN1, ZBTB25, ZBTB1, MAPK8IP2, SST, PLEKHM3, DYNLT2, ERMARD, POLR2C, UNC80, KDM3A, GTF3C3, NEURL2, CTSA, EIF2B3, H4C12, LMNB2, FBXO3,
OR2A12, DTD2, SEC24D, MARCHF4, A2M, YKT6, SREK1IP1, CWC27, ALKBH2, CHRM4, LEMD3, PTPRN, TBL1XR1, KMO, SLC7A6OS, PRMT7, NPPB, SLC39A3, STX16, HES3, KCTD9, CDCA2, SVOP, OGDHL, ODC1,
GDAP1L1, FAM227B, DTWD1, DNAJC6, SLC25A21, ANKRD36C, CCDC92B, VWC2L, HEMK2, H4C11, GAN, VGF, ZNF200, RPLP1, NHLRC1, RAB5B, HDAC2, SRRM3, JADE2, TMEM242, RMND5A, WDR74, SIRT1, GRM1, CASC3,
COQ9, CIAPIN1, NRDE2, PRKCZ, TUBE1, FAM229B, CYB5R4, PGRMC2, MED23, CDIP1, UBE2Z, EVI5, SCGN, RPL37, DCAF10, SLC16A3, RBM28, MRPL39, CRH, PCNA, IKZF3, UBE2Q1, LFNG, KCNH6, CDK5RAP1,
PMS2, ZNG1B, AIMP2, DHRS4L2, ZNF337, TIGD1, PDE4C, EIF4E2, HBQ1, CCDC88A, SLC12A5, NUDT1, MRM2, GATB, TACO1, TRAPPC2L, GALNS, TMEM181, PDE1C, PKP4, ANK1, RABGGTA, INTS12, GSTCD, CCDC83,
RNASEH1, NDUFAF5, ESF1, PMVK, LRRC59, IDH1, TPH2, MFF, SLC44A1, RFC1, LRRC37A3, RPS28, NUDT13, NDUFA7, BRMS1L, NTSR2, TBC1D19, POLR2J3, SEPTIN9, TM9SF1, FANCL, KANSL3, WDR36, SPOP, HECTD1,
H4C15, H4C14, RPS7, GSTA4, FITM2, HOXC9, CPQ, ZNF487, ZNF843, VRK2, NHSL1, LUC7L, EIF4A3, NOC3L, MIA2, FGFBP3, CERS6, STX18, MRPL21, IGHMBP2, DDX1, NANP, MRPL1, TEFM, SELENOT,
ITPRID2, YTHDF3, BCL7B, IPO4, TMEM62, TMEM18, METTL8, EFCAB13, DCAF17, ACSL6, SHC2, SLC44A3, NBPF1, DPY19L4, CCDC107, ZNF787, HEATR5A, RBBP5, TRIM44, MOB4, PDE8A, LYSMD4, FAM177A1, CMTR2, RBM45,
PRKDC, MCM4, HNRNPA3, HDAC4, CENPA, MTF2, GINS1, KATNA1, CEP295, RNF130, INPP4B, PTPRS, CCNC, USPL1, SNRPB2, RRN3, HMGB1, DCP1A, USP14, GPR158, COPS7B, ABCA3, SMTN, CTNNB1, MC1R,
ARL6IP1, PPP1R3C, METTL9, EXOSC6, ZC3H6, PCID2, DAAM1, CUL4A, TOMM34, CDKN2C, C10orf88, CLVS1, CHRNB2, AATF, SEC23A, TM9SF2, EBAG9, RPS15A, CTHRC1, BIRC2, PCNX4, AAR2, TSC2, NTHL1, TMEM230,
ZNG1A, TCFL5, RANBP2, FRA10AC1, ZCCHC3, EPM2A, AIP, ZNF354B, SLC25A10, POLE4, NUP54, LATS1, TMEM182, PTDSS1, MTERF3, SLC67A2, NRL, NAGK, HMGA1, GPR6, USP40, TMEM169, RIOK2, PECR, CETN3,
RPL37A, PRKCE, IFT56, SRP54, PSMF1, ATP7B, ALG11, ZNF165, ZFYVE27, TBC1D13, DNAJC11, SLC35A3, PNN, NPRL2, CYB561D2, ZSCAN5A, UTP11, SRP19, ATP5F1E, CKLF-CMTM1, CKLF, SLC35F5, MRPL58, C14orf119, ACIN1,
RGPD8, RGPD6, RGPD5, NAA20, CPPED1, RPRD2, EIF3B, WTAP, SOD2, MIPOL1, MSL2, RBL1, LOC389831, HS3ST2, ZNF292, SARAF, CISD1, CCNL1, MRNIP, STAT1, SRSF7, ACYP2, TMEM268, PGBD5, MARCHF7,
IFT38, WDR33, SNAP47, PCK2, JMJD4, ASCC1, ANAPC16, NDUFAF1, HINT3, EMSY, L3HYPDH, JKAMP, DYM, NSUN5, GOT2, TINF2, DCAF11, CTXN2, RBM18, MRRF, ENOSF1, USP4, UBE2D3, TMX3, THNSL1,
SCFD1, PRMT5, MAP2K2, LOC112694756, HSPE1-MOB4, HSPE1, HSPD1, CISD2, CCDC102B, CATIP, SAYSD1, GINS3, CDC16, DHRS12, ZDHHC17, TBCD, MTIF2, CSTF1, AURKA, DNMT3A, TUBGCP3, C17orf75, ARFGAP3, WDR35, KRI1,
INTS2, TMA16, MRPL53, LRIF1, SCAPER, PSMD3, H2BC8, H2AC8, CCDC43, MIS18BP1, MBIP, MRPL3, PCIF1, ZSCAN30, ZNF589, TATDN3, SNRPD1, RAD50, RAB7A, OMA1, NSL1, LDAH, ZFPM1, SLC9B1, MVD,
LDHA, CHCHD5, ATIC, AGBL3, TSEN15, TFAM, PPA2, PEX3, PDP2, MRPL40, HIRA, GOPC, FAM133B, ADAT2, TRMT1L, SWT1, TTPAL, RNF187, OAZ3, MVK, MRPL9, MRPL38, DHDDS, USP47, SNRPB,
PFN2, NUF2, NFKBIA, IARS1, FUS, COPS7A, SGF29, PAQR4, DCBLD1, RBM12, CPNE1, C9orf72, TRPM6, LRRC61, E2F6, ACTR3C, KCNK12, STAM2, RPL23, VPS16, PCED1A, DHRS4, STEAP2, EPRS1, BRF2,
PTP4A2, GTF2H2C_2, GTF2H2C, TTLL4, SEZ6L2, PLK3, MYH7B, GSS, ASPHD1, TMEM41A, SLC44A2, SHOX2, RSPH3, FEM1C, ZCCHC9, TRIP4, SDR39U1, RBMS1, GMCL1, CLN5, AARS2, STK25, POLR3G, MBLAC2, FBXL17,
FARSB, TRDMT1, TMEM106B, TBC1D15, PET117, KAT14, HMGN4, THUMPD3, RPL5, AP1G2, SUPT7L, SPHK1, SLC4A1AP, RPS15, PSMD14, PIK3R3, SMIM26, SIAH1, PIGBOS1, PIGB, ISOC1, HES6, GTF2H2, CWC25, RPL31,
RMDN2, LMCD1, CYP27A1, NME1-NME2, NME1, MEMO1, FAN1, TSLIG3B, DDX42, CCDC47, THOC3, TDP2, OSGEPL1, ACOT13, TEX14, SCAND1, RAD51C, PYURF, PIGY, HERC3, ZNF219, OR2T2, MPHOSPH10, MCEE, GJA10,
POFUT3, EEF2K, BMS1, LTBR, EIF3CL, EIF3C, EAPP, G6PC3, ZSWIM7, ZNF501, TXNDC5, TTC19, RPS27L, CDIN1, TRAPPC10, SIRT4, PIGH, CIAO2B, CES2, AMMECR1L, TRA2B, SF3A3, PDRG1, CAPRIN2, NOTCH2NLA,
KDM8, TMEM14B, SF3A2, PLEKHJ1, ALKBH3, TNFRSF21, PHF20, TRAPPC6B, HOPX, H3C3, DIMT1, DCPS, CNBP, CEP192, ASNS, TAS1R1, NOL9, NHEJ1, NDUFA12, ANKRD42, AHI1, SNX5, SGTA, MGME1, EIF2D,
CDC27, AP3S2, TMEM186, STAT3, SLCO4C1, SLC24A1, REPS1, PMM2, NDUFB4, INTS14, COX18, RPTOR, PMS1, ORMDL1, NUDT15, NOB1, MTMR2, ASCC3, ANKRD36B, ZNF212, ZFP30, NFE2L2, MRPL45, HNRNPF, GCA,
CBFA2T2, ZNF786, TTI1, TCF20, SNF8, RPRD1B, MAK16, DCP1B, BAG2, ACBD6, NCOA3, ADGRG6, MED31, LAMTOR5, COMMD1, CCT4, C17orf100, ZNFX1, EID2, AGPS, STT3B, PTPN4, NOL7, MFAP3, LSM2,
HM13, FAM114A2, CRBN, CHMP4A, ZKSCAN2, SMIM10L1, RARS1, PRH1-TAS2R14, NUP62, NUBP1, IL4I1, C6orf136, ATF5, SACM1L, REXO5, INPP1, H4C3, ERI2, ELOVL1, DDX18, CNPPD1, CIMIP6, ABHD12, NET1, NCK1,
KDM2A, FASTKD2, AURKAIP1, ARMC5, ZSCAN26, TIGD6, RETSAT, PBLD, KLLN, HNRNPH3, HMGXB3, DCAF7, ANKAR, MTX2, SULT6B1, RNF115, POLR3C, PARP9, KIAA1586, DTX3L, DNAH14, DEPDC1B, CEBPZOS, BAZ2B, ZFP1,
XRN2, SPAG4, PRPF3, MTHFD1, GDI2, COX10, SLC25A46, SCAMP5, NABP1, ESCO1, COCH, TCAIM, SLC25A36, PAAF1, MRPL52, GEMIN2, CTR9, COA4, C2orf69, ZNF549, SRSF2, RPL28, MFSD11, METTL2A, DBI,
C2orf76, ARF4, ACAD9, UBE2L3, TMEM50B, SMARCAL1, QTRT1, H2BC17, H2AC17, CNTRL, C5, ALS2, TSLIG1, RBBP4, NGDN, ITGAV, GPN1, FAAP20, CLK1, CCDC121, BCL2L2-PABPN1, BCL2L2, USP37, RIMBP3C, RIMBP3B,
NEU4, KLF11, IDH3B, CNOT9, PTGES3, NFATC3, MRPS35, MPPE1, IMP4, FERMT1, ERCC4, DDT, VMA22, ZKSCAN8, TVP23B, TM9SF4, KAT5, FBXO33, CD8A, ZC3H15, TTI2, SLC38A1, SAR1B, RSRP1, LTV1,
ITGB3BP, EFCAB7, EEF1AKMT2, ZNF420, ZC3H7A, ROMO1, NT5DC1, NPM1, NFS1, ERCC5, UTP14A, TTC32, PTCD3, POLR3D, POLR1A, MITD1, EIF2S2, CPE, PYGB, PDE12, MARCHF8, LARP1, DDX46, CYP20A1, CTDP1,
XYLB, STARD4, CCDC150, ZNF614, IFT70A, TMC7, STK4, SENP2, PRORP, PPP2R3C, ATR, ZNF394, USP12, SULT1A4, SULT1A3, SCAF11, RAB18, NRSN1, LRPPRC, H2AC4, DNAJA2, WDR11, NUP153, KPNA5, FBXO4,
ZNF518A, PCTP, PARP2, MMP24, ATP5MC3, AKR1A1, UNC50, TRIM8, THUMPD1, SRSF11, PSMD7, COA5, AGL, ZNF391, POLR3B, HUS1, HMGCL, WDR27, LIMS1, ICAM1, HAUS4, C6orf120, BLOC1S5, PSMA1, CCT2,
ZNF248, SDE2, PDHB, KIZ, H2BC14, H2AC14, DDX19B, SERPINB6, RPL10A, LNPK, HEATR3, CBFB, SF3B6, MDP1, KLHL27, HNRNPD, FAM228B, DYRK3, COG7, CHD1, C16orf46, ARL14EP, UBXN4, SEC14L1, RSL1D1,
MRPL17, CHORDC1, CDCA7, AMN, TXNDC15, LACC1, KCNH4, FAM53C, CDC25C, CCDC122, SMG1, PPM1D, MLH3, KPNA2, ERI1, PREPL, NIP7, DR1, COG8, CFAP20, CAMKMT, POLR3E, CDK5RAP3, AJUBA, TTC23L
